# C9orf24

Organism: Homo sapiens
Source: Harmonizome dataset Pathway Commons Protein-Protein Interactions
Set type: interacting protein
Association: protein-protein associations from low-throughput or high-throughput protein-protein interaction data
Measurement: association by data aggregation

chromosome 9 open reading frame 24. This gene encodes a nuclear- or perinuclear-localized protein with no predicted domains or similarity to other known proteins. Expression of this gene is induced during the differentiation of bronchial epithelial cells, and the encoded protein may play a role in ciliogenesis. Alternatively spliced transcript variants encoding multiple isoforms have been observed for this gene. [provided by RefSeq, Nov 2011] (NCBI Entrez Gene Database, 84688)

Genes (1):
SHBG

Link: http://www.ncbi.nlm.nih.gov/gene/84688
